Organism: Candida albicans SC5314
Source: Gene Ontology annotations
Aspect: biological process
Evidence codes: IBA biological aspect of ancestor

Genes annotated directly: involved in, IBA (4):
ATG12, AUT7, CDC48, VAM6

GO term: autophagosome maturation
Removal of PI3P and Atg8/LC3 after the closure of the phagophore and before the fusion with the endosome/lysosome (e.g. mammals and insects) or vacuole (yeast), and that very likely destabilizes other Atg proteins and thus enables their efficient dissociation and recycling.
Identifier: GO:0097352
Synonyms: autophagic vacuole fusion; autophagic vacuole maturation
Parent terms: is a protein-containing complex disassembly; part of macroautophagy
